# L3MBTL1 (L3MBTL histone methyl-lysine binding protein 1)

Organism: Homo sapiens
Source: ChEA3 tissue library, ovary
Content: genes co-expressed with the factor in samples of this tissue

Co-expressed genes (300):
GPR22, SLC22A23, TLCD2, RAD51AP1P1, CA1, PCDHGA9, ZNF827, HMGB3P19, PSMB7P1, CEACAMP2, FBXO40, KRT8P15, BRD7P4, RP11-266L9.1, RP5-1119A7.11, PRSS3P5, RP11-692C23.1, MIA, SLFN12L, P4HTM, RP11-166J5.1, MTCYBP23, RP4-535B20.2, OR6C69P, NPAP1P3,
MOCS1P1, HNRNPA1P24, LARP1BP1, HMGB3P24, RP11-648L3.1, CH507-254M2.5, AF121897.4, RP11-294C11.10, AOC1, OR52B5P, OR4C14P, STK11, RP5-994D16.12, ASZ1, OR7G1, H2AB1, LTBP3, GTSF1L, FGD5P1, MARK3P1, OR5F1, SLC24A1, SPCS2P3, CYP4F25P, HMGB1P16,
AMZ2P2, PHLDB1, MYT1L, SLC25A48, ALG1L14P, CDK4P1, MTATP6P20, BTBD18, MTND5P10, RP11-440G2.2, RP11-403I13.9, FOXL2NB, CTBP2P4, KATNBL1P2, CRIPTOP6, RP11-142L4.3, ZNF767P, AC073063.10, CRBN, RP11-353H3.1, SINHCAFP1, MT1HL1, MAPK15, NPM1P14, KRT9,
C3orf70, KMT2D, RP1-283E3.4, RP11-454H13.1, TMC1, CABP4, GAPDHP27, TMEM17, USP9Y, ZNF221, RP11-291L19.1, C14orf132, MAP3K6, COX6B2, PPP1R37, DNAAF1, CD207, HSPD1P15, EMCN, ZNF383, CHMP3, OR7A17, UVSSA, ATAD3C, FAM162B,
RP11-738O11.9, IFT140, RP11-567G24.1, RBM10, RP11-514P8.6, GIPR, RP3-514P16.1, MYH14, FAT2, BLOC1S1, CYB561, VDAC1P10, AC007040.11, RPS19P3, SLC51B, C11orf42, HYAL4, HK2P1, CCDC121, INPP4A, ZC3H4, MOGAT3, P2RY8, RP11-617J18.1, ZBTB46,
VAMP1, TTLL3, TM4SF19, ALG1L7P, GPR26, AKR1B1P2, UBE3D, SYNGAP1, RP3-525L6.2, ZFAND4, CUL9, PRELID3A, RP3-399J4.4, RP5-981L23.2, RPS10P18, EYA3, RP11-366I13.3, RP11-216M21.1, RP11-489M13.1, CSAD, WASH6P, GPRASP3, SLX4, RPL29P25, C10orf143,
ING5, AC067940.1, SZT2, PCSK7, CHST6, PPP1R16A, PAQR7, CES4A, MOCS3, SH3PXD2A, HOXB13, HRH2, FHL5, NCMAP, PCDHGA5, AHSA2P, LRIG2, OR2W5, SYT17, ZDHHC8, FOSL1P1, RGS3, CDK5RAP2, TMEM8B, TNK2,
DGCR5, DNASE1, GLB1L3, LCN15, EP400P1, RPL32P3, PARP3, DTX2P1, OBSCN, RSPO1, PIGL, TIMM29, MAGIX, VGLL4, AC110299.5, CBY1, GTF2IP13, CDH8, CFLAR, ONECUT3, CNKSR1, METTL2B, TRAPPC9, ELOA2, ABTB2,
RNF207, DNM1, CTD-2574D22.6, ARL10, SMARCB1, CSTL1, MOV10, RP11-188C12.2, EXOC3L4, LTBP2, TBC1D3B, SLC71A3P, TM4SF20, WDR97, PDZRN3, TRIM45, SERPINB10, IQCN, CTC-281F24.3, PHF8, PYCARD, PRPF40B, SHOX, OPRK1, RP11-231C14.4,
ZNF154, RP11-598D12.1, NIBAN3, TSLIG3C, SNED1, MFHAS1, THBS3, PTP4A3, PHYKPL, MEGF6, PLXNB1, ZMYND8, C21orf58, USP17L14P, LBHD1, RUNX1T1, IFFO1, AC009299.4, FBXL18, TMEM130, NPIPB4, IBA57, AP1M1, NEUROD1, ADGRD2,
MTG2, ZNF302, CIAO2A, SETD1B, PDZD7, EXOC3, TRIM41, NKD1, RPL18P10, CA5A, PTPRZ1, CHCHD4P4, FBXO46, UTP3, RP11-11M20.2, TUBBP2, AP000662.9, TTYH1, MANSC1, RP11-1023L17.2, SPIB, CASTOR2, NHLRC3, CTD-2012J19.1, DMD,
ZC3H12D, ADAMTSL2, KLHL33, ZSWIM1, RRN3P3, MYCBPAP, MEF2D, CD3G, CLEC16A, TFDP2, CFAP70, LAMB4, RTEL1-TNFRSF6B, EEF2K, CCDC88B, THOC6, SPG7, GTF2H2, GOLGA2P10, SLA2, SPIRE2, CLCP2, SCUBE2, SGSM2, CA6
